Organism: Sus scrofa
Source: Gene Ontology annotations
Aspect: biological process
Evidence codes: IBA biological aspect of ancestor; IEA electronic annotation; ISS sequence or structural similarity

Genes annotated directly (7):
- TIRAP (TIR domain containing adaptor protein): involved in, IBA; IEA
- ARHGEF2 (Rho/Rac guanine nucleotide exchange factor 2): involved in, IEA; ISS
- RIGI (RNA sensor RIG-I): involved in, IEA; ISS
- LEP (leptin): involved in, ISS; IEA
- CCL3L1 (chemokine (C-C motif) ligand 3-like 1): involved in, ISS; IEA
- AZU1 (azurocidin 1): involved in, ISS; IEA
- LOC110260307: involved in, IBA

Genes annotated directly: involved in, IEA (46):
CYBA, OAS2, IFIH1, FRMD8, MAVS, APP, C1QTNF4, PSEN1, RIPK2, TWIST1, PTPN11, IL23A, CLEC7A, MMP8, EPHB2, TYROBP, ISL1, CLU, SELENOK, TLR1, LBP, WNT5A, CD2, IL6, TGFB1,
CCR2, DHX9, HSPB1, ARFGEF2, TLR9, PTPRC, ADAM17, IL12B, AGER, MIF, SYK, SETD4, PLCG2, THBS1, ADAM10, RIPK1, TLR4, OAS1, TLR3, SPHK2, HAVCR2

GO term: positive regulation of tumor necrosis factor production
Any process that activates or increases the frequency, rate or extent of tumor necrosis factor production.
Identifier: GO:0032760
Synonyms: positive regulation of TNF production; positive regulation of TNF-alpha production; positive regulation of tumor necrosis factor-alpha production; up regulation of tumor necrosis factor production; up-regulation of tumor necrosis factor production; upregulation of tumor necrosis factor production
Parent terms: is a regulation of tumor necrosis factor production; is a positive regulation of tumor necrosis factor superfamily cytokine production
Regulates: positively regulates tumor necrosis factor production
